ZNF674 (zinc finger protein 674)
Homo sapiens, ChEA3 tissue library, cervix

Content: genes co-expressed with the factor in samples of this tissue

Co-expressed genes (300):
LINC02210, TSLIG3C, CYSLTR1, FAM221A, PEX26, HINFP, ZNF554, ZNF274, HTN1, KLRD1, ALG11, HELB, CNKSR3, PCDHA4, CCDC150, MPV17L, AKAP5, ASPA, ATP9B, LRCH3, NIBAN3, ZNF788P, TRAPPC2, ASTN2, CCDC30,
ASB3, SPN, ZNG1A, ZNF26, REXO1L1P, NEDD4, ANKRD36BP2, CATSPERG, CA5A, RP11-455G16.1, RGPD5, METTL21A, MBD5, CFAP54, RPS6KA5, WDPCP, AP4S1, ZNF430, RNF115, ZNF250, ORAI2, PDE6A, FTO, RNF125, ZSWIM7,
ZC3H12D, ABHD1, CCDC125, USHBP1, SFXN2, ZRANB3, SHISA9, ZNF519, KIAA1328, TBC1D32, ZNF793, ADAMTSL3, NWD1, SLC27A5, DHODH, MYH3, CLN3, KPNA5, PARP15, PGM5P2, ODF2L, CPAMD8, GCC2, SAR1B, TMEM116,
CHST12, DDX50P1, RPAIN, ST3GAL2, PCBD2, FAM227A, POTEE, ZNF101, FSIP2, SULT1B1, GSG1, SSTR2, PABIR3, RP11-288H12.3, GUSBP3, ZNF382, RP5-1000K24.2, ZBTB8B, DZANK1, ZNF716, POLN, TYW5, GTF2IRD2, PDE4C, CFLAR,
N4BP2L2, LRRC57, WTIP, HERC2P8, HLA-DQA1, ZNF431, ZFYVE26, MTFMT, ZNF677, PTGES3L, UBAP1L, MCF2L2, L2HGDH, MITD1, ORC6, PAAF1, CATSPER2, FRK, SLC35E3, HERC2P5, ATP6V0A2, CEP43, ITIH5, RP11-586D19.1, ZNF487,
C4orf36, CERS5, GABPB2, C15orf40, TMEM41B, CCDC157, CA5B, GTF2H2, KCNG4, ZNF321P, YIPF4, TMEM213, DOC2A, DPY19L3, CHRNA7, PPM1K, ZNF726, BCAS4, RSRP1, POMT2, KCNJ6, ZNF774, ZNF713, ZNF70, SPPL2A,
C2orf92, RP11-849H4.2, RSPH3, A1BG, NEB, ZNF383, RSRC2, COX18, SRP72P2, ZBTB25, DUSP28, MCPH1, SAG, MIPOL1, SLC52A1, ZMYM6, INTS6, LINS1, CFAP107, ZNF829, RAD51D, NOPCHAP1, RPP14, C2orf81, ANKRD36B,
BDH1, MDS2, OPA3, ZNF20, STOML1, ZNF264, CGAS, SLFN12L, PIK3C3, TAF8, RP11-820K3.3, PPP5D1P, C3orf62, ZNF558, CTD-2554C21.2, IKZF3, ZNF826P, TANGO2, TMEM45A, TCF23, ADCY2, NAIP, ITGB8, DNAH7, TBC1D8B,
XKR9, AP3B2, CCDC90B, ABCC9, OPRD1, KCNA7, IFT22, GLB1L3, KHDC1, PLEKHM1P1, METTL8, RP11-648O15.1, PCDHA9, ATP1A4, FAM228B, ZNF506, FAM241A, RP11-74M13.4, RPAP2, ING5, ZNF439, CTB-134H23.3, SCD5, ENPP6, RP11-58E21.1,
QTRT2, YAF2, GFOD2, GTPBP10, AS3MT, WDR17, ZNF670-ZNF695, ZNF667, ZNF8, HIVEP1, CYB5R4, DLEC1, CLEC3A, MORC4, L3MBTL1, NPFFR1, ZNF99, BLOC1S6, TOGARAM2, PKD1L2, PRSS27, SLC24A4, ZIM3, COL28A1, AMD1P4,
FGD4, CCDC24, LRP2BP, DRAXIN, TNFSF14, SEPTIN14, ZDHHC24, RP11-229P13.2, ATP6V0D2, TIPE3, TTYH1, POTEI, TMEM106A, RP11-153M7.3, ZC3H8, ORC4, HNRNPA1P54, IPO5P1, LIN28A, CEP112, TMEM266, AC007040.11, THAP6, CCDC141, RPLP0P2,
UGT1A1, RP11-226E21.4, TVP23C, OPHN1, FBXL18, AGO3, SNX29P2, OLA1P2, LYRM4, NAPG, GPR137C, BBIP1, RP11-468E2.4, SLC36A2, LRTOMT, PADI4, ZNF782, TNFRSF9, CNOT2, ZNF557, MSS51, TSPAN10, PTPN2, MYO18A, SEC14L6
